# Subiculum, dorsal part, stratum radiatum

Organism: Mus musculus
Source: Enrichr library Allen Brain Atlas
Set type: genes expressed above or below the brain average in a brain structure
Resource: http://www.brain-map.org/

Up-regulated or higher (301):
Sfswap Clock Dcaf1 Pcgf6 Aff3 Prss50 Cpne8 Znrf4 Eml3 Doc2b Parp1 Rxfp1 Epha6 Abcb10 Alox12b Tst Syt14 Cacna2d4 Unc5c Kif15 Ubqln2 Aasdh Gfer Zfp689 Rnf19a
Banf2 Gpc4 Snx11 Slamf1 Cadm2 Atf7 Dync2i1 Dhx33 Adgrv1 Gpd2 Or1n2 Ndst4 Snx25 Zfp260 Cpb1 Kdm4c Dapk1 Fibcd1 Sipa1l3 Upk3b Dsp Klhdc8b Pdcd1lg2 Kctd13 Ngf
Rnf114 Mmd2 Pef1 ZNF226 Zbtb16 Pcdh20 Smarca5 Ryr3 Pfn1 Kbtbd2 Col8a1 Ephx2 Trdmt1 OR1S1 Lratd2 Triap1 Cbr4 Nhsl1 Net1 Zhx1 Prox1 Wnt2 Rgs14 Acot13 Grem1
Cdh24 Iqgap2 Klk8 Ttc4 Igfals Nlrc5 Rhcg Zswim5 Mtr Anxa11 Gal3st2 Neurod6 Pde6c Zcchc7 Lss Chrna9 Snrnp40 Cdk12 Tmeff1 Fbxo41 Ints6 Glis3 Cttn Mrps34 Zranb3
Stac Ust Kcnj13 C11ORF95 Rchy1 Mylip Sla2 Sstr4 Ramp1 Itch Tdo2 Man1a Cblb Cd5l Plcb2 Rab8b Kremen1 Fen1 Dscaml1 Or8i2 Psma1 Gnaq Tmem200a Dsg4 Zdhhc11
Mad1l1 Sema6c B4galt4 Bcl11b Serpinf2 KIAA0247 Rapgef5 Apoa1 Rb1 Pigh Itgb2 Pax3 Tlcd2 Mindy3 Tmem179b Mrps11 Tmem150c Nrp1 Exoc6b H1f6 Cnksr2 Zbtb20 Lipk Lxn Kiss1r
Krt81 Bbs10 Crlf1 Chrd Plpp6 Bhlhe40 Gtpbp1 Slc4a7 Cldn23 Runx2 Mcm6 Prdm5 Phf7 Htr4 Ndst3 Nemp1 Pole4 Unc119 Rasl10a Trpc4 Brd9 Sf3b1 Tle1 Crybb2 Hunk
Myadm Mr1 Polg2 Fyco1 Tanc1 Sec11a Camta2 A1bg Tfcp2l1 Dock4 Fads1 Plekha2 Spink8 Cyp7b1 Arid1b Tcf12 Bms1 OR5J2 Gse1 Pip5k1b Zdhhc23 Gpr161 Slc25a34 Arhgap39 Wipf2
Slc22a6 Gabra5 Or9q1 Fcrl1 Arl15 Gmpr Nxt2 Eif3l Itga7 Nek8 Slc9a2 Gtf3a Il1r1 Cd14 Galnt17 Trp73 Stt3b Cys1 St18 Cc2d1b Bcl6 Cfap100 Cnih3 Grin2a Lrch2
Hebp1 Ppfia2 Ugt2a1 Drd5 Pdlim5 Mrtfa Abhd15 Musk Cd207 C17ORF89 UGT2B7 Trim65 Spry4 Rras2 OR7C2 Crim1 Mbd5 Mmgt1 Nsun7 Pabpc5 Matn2 Eapp Kcnj6 Mtmr1 Sh3bp5
Fn1 Smyd5 Rpusd3 Lct Bnipl Gpt2 Trp53i13 Ube2e2 Dnajc5b C21ORF91 Ttc16 Kpna4 Stc2 St6galnac3 Kansl1l Lyst Scai ZNF189 Smarcd2 Nr3c2 Ppef1 Acap2 Cnih2 Rnase11 Nxph2
Nsmce3 Spg21 Tbc1d1 1700024G13Rik Osbpl6 Slc25a47 Ern2 Elfn1 Rfx6 Dusp4 Zfpm2 Cacng8 Dlg3 Arhgap12 Fbxw11 Cdh20 Traip Slit3 Klf13 Epha7 Shisa6 Lrrtm4 Elp1 Arpc5 Pus7l
Pkp2

Down-regulated or lower (300):
Kctd9, Drc10, Tmcc2, Otof, Slc8a3, Ifit1, Vegfb, C1ql4, Art3, Plxdc2, Fbxo2, Tnrc6a, Mmrn2, Ngb, Pigz, Vat1l, Dusp10, Ano6, Myc, Aplf, Map2k3, Rufy4, Ccr7, Mybph, Slc6a11,
Itga2b, Bean1, Ankrd2, Dnajb4, Tagln3, Fdps, Krt26, Gng11, Pcdha7, Fam20c, Os9, Cbln4, Spryd4, Polk, Mapk11, Cit, Tmem125, Adss1, Gkap1, Slc10a4, Nrg2, Lpin1, Ankrd34c, Got1l1, Mest,
Wdr6, Agps, Efna5, Clcn5, Rhog, Slc12a3, Slbp, Carhsp1, Bcl7c, Anxa5, Cacna2d2, Dok7, Kif5a, mt-Nd3, KIAA0930, Fdft1, Isoc1, Nr1h3, Lhx5, Gfi1b, Bace2, Rnf168, Panx1, Hexd, Ccr3,
Cdyl, Resp18, Abca7, C19ORF24, Eif2b3, Zbp1, Tmem163, Hoxa3, Angptl2, Taf4b, Acly, Ptgr2, MORC2, Odf2l, Dpy19l4, Ptchd1, Pag1, Cacng4, Mid1, Spmap2, Impa2, Ecel1, Pcyt1b, Slc12a4, LOC81691,
Gap43, Gpr88, Omg, Cnr2, Ankrd24, Rec8, Crabp1, Rasgef1b, Gria4, Kcnk13, Lgr5, Ido1, Snx8, Myo10, Vwa5b2, C4ORF33, Minar1, Ltbp3, Tceal7, Hs6st2, Cd274, Cr1l, Col24a1, Tmem145, Crybb1,
Dpp10, Gpx3, 6430548M08Rik, Arl10, Adgrg2, Tppp3, Negr1, Rims3, Coro2a, Nynrin, Lgals8, Hlcs, Entpd3, Ephb1, Marchf8, Hibch, Sgsm1, Tmem147, Ldhd, L1cam, Mpz, Atp13a4, FAM127C, Ret, Hsd17b13,
Kndc1, Syt4, Cacng5, C1qtnf3, Hhatl, Ndufaf1, Calb2, Deptor, Dip2a, Plk5, Podxl2, Pafah2, Stk31, Sv2c, Rpn2, Gpx5, Sync, Plcb4, Mbip, Adamts19, Hcrtr1, Snx22, Msgn1, Epha8, Cep295nl,
Septin10, Peg10, E2f3, Itgb4, Tspan4, Spata22, Rims2, C1ORF159, Arhgdig, Arhgap36, Sfrp2, Hsf4, Rnase6, Kcnj10, Zfp598, Crisp2, Cux2, Acsl5, Zfp618, Prokr2, Fads3, Nherf2, Samd4, Cdh7, Pdcd11,
Prune2, Gpr153, Sema4g, Vat1, Elovl5, Cdca7, Ncapg, Sdr9c7, Tbc1d4, Rgs10, Tnn, Elavl2, Spag5, Atp11a, Megf11, Mmp15, Grb10, Stmn3, S100a6, Osgin1, Shh, Plpp4, Tuba1b, Insig1, Chst10,
Plekhb2, Cd4, Fhod3, Fbxo3, Magel2, Ece2, Mgat5, Nxph4, Csdc2, Plp1, Bahcc1, Zcchc12, Tmem35a, Card9, Gabrg1, Gabrq, Blvra, Elmo1, Golga4, Sfmbt2, Ppip5k2, C9ORF116, Hpcal1, Plbd1, FAM127A,
Ccdc182, Gtf2ird1, Hjurp, Mical3, Npffr2, Asl, Abhd8, Krt7, Cd302, Sesn3, Tex22, Myh14, Spp1, Mrpl51, Gsr, Sgo2a, C14ORF180, Vill, Mapk6, Dct, Sc5d, Camk2d, Abat, TAS2R7, Pxk,
Rnd1, Pcsk1n, Mvd, Cavin1, Sh2b2, Allc, Esyt1, Ier3, Arhgef15, Rrm1, Epm2a, Fbrs, Alpk2, Adamts16, KIAA0895, Dennd2c, Nkain2, Cartpt, Itga3, Gstcd, Penk, Fgf14, Ttc39a, Spock1, Sf3a1
